# disabling pansclerotic morphea

Organism: Xenopus laevis
Source: Alliance of Genome Resources disease annotations
Evidence codes: IEA electronic annotation

A localized scleroderma that is characterized by the rapid progression of deep cutaneous fibrosis or pansclerosis that involves the subcutaneous adipose tissue and, occasionally, the fascia, muscles, and bone.

Associated genes (1):
- stat4.L (signal transducer and activator of transcription 4 L homeolog): implicated via orthology, IEA based on STAT4 (Hsa)

Identifier: DOID:0081373
Synonyms: disabling pansclerotic morphea of childhood; juvenile localized scleroderma
Parent terms: is a localized scleroderma
